Organism: Caenorhabditis elegans
Source: WormBase phenotype annotations

Genes whose perturbation gives this phenotype (7):
- ddb-1 (DNA damage-binding protein 1): (allele) WB:WBVar00250734
- lin-45 (Raf homolog serine/threonine-protein kinase): (allele) WBPaper00031318
- mek-2 (Dual specificity mitogen-activated protein kinase kinase mek-2): (allele) WBPaper00031318
- eef-1A.1 (Elongation factor 1-alpha): (RNAi) WBPaper00024625
- gld-1 (Female germline-specific tumor suppressor gld-1): (allele) WBPaper00002113
- mett-10 (U6 small nuclear RNA (adenine-(43)-N(6))-methyltransferase): (allele) WBPaper00034719
- mpk-1 (Mitogen-activated protein kinase mpk-1): (allele) WBPaper00031318

Phenotype: germ cell arrest
Germ cells fail to undergo meiotic differentiation to form mature gametes.
Identifier: WBPhenotype:0000866
Parent terms: is a germline proliferation variant
